# trigeminal nerve lingual branch

Organism: Mus musculus
Source: Alliance of Genome Resources curated wild-type expression
Aspect: anatomical structure

Genes expressed here (3):
- Hpse2 (heparanase 2): (TS22, immunohistochemistry) PMID:25145936
- Lrig2 (leucine-rich repeats and immunoglobulin-like domains 2): (TS22, immunohistochemistry) PMID:25145936
- Nefm (neurofilament, medium polypeptide): (TS26, immunohistochemistry) PMID:21219475

Identifier: EMAPA:19168
Parent terms: part of trigeminal nerve mandibular division
